Kuttervirus ViI: curated Gene Ontology annotations
Source: UniProt-GOA
Evidence codes: ISS sequence or structural similarity

host cell cytoplasm (cellular component, GO:0030430)
- tail sheath (Tail sheath protein): located in, ISS
